phospholipase C-activating G protein-coupled receptor signaling pathway
Mus musculus, Gene Ontology annotations

A G protein-coupled receptor signaling pathway in which the signal is transmitted via the activation of phospholipase C (PLC) and a subsequent increase in the intracellular concentration of inositol trisphosphate (IP3) and diacylglycerol (DAG). IP3 regulates the opening of calcium channels in intracellular calcium store, leading to the release of calcium into the cytosol. Calcium and DAG activate protein kinase C (PKC), which in turn activates downstream effectors.

Identifier: GO:0007200
Synonyms: G protein signaling, coupled to IP3 second messenger (phospholipase C activating); G protein signalling, coupled to IP3 second messenger (phospholipase C activating); G-protein coupled receptor signaling pathway coupled to IP3 second messenger; G-protein signaling, coupled to IP3 second messenger (phospholipase C activating); G-protein signalling, coupled to IP3 second messenger (phospholipase C activating); phospholipase C-activating G-protein coupled receptor signaling pathway
Parent terms: is a G protein-coupled receptor signaling pathway
Child terms with annotated genes: phospholipase C-activating G protein-coupled glutamate receptor signaling pathway (4); phospholipase C-activating G protein-coupled acetylcholine receptor signaling pathway (11); phospholipase C-activating serotonin receptor signaling pathway (9); phospholipase C-activating tachykinin receptor signaling pathway (6); phospholipase C-activating dopamine receptor signaling pathway (8); phospholipase C-activating adrenergic receptor signaling pathway (3); phospholipase C-activating angiotensin-activated signaling pathway (4); phospholipase C-activating endothelin receptor signaling pathway (1)
Aspect: biological process
Evidence codes: EXP inferred from experiment; IBA biological aspect of ancestor; IDA direct assay; IEA electronic annotation; IGI genetic interaction; IMP mutant phenotype; ISA sequence alignment; ISO sequence orthology; ISS sequence or structural similarity

Genes annotated directly (63):
- Abl2 (ABL proto-oncogene 2, non-receptor tyrosine kinase): acts upstream of or within, ISO
- Adra1a (adrenergic receptor, alpha 1a): acts upstream of or within, IDA PMID:9590558 | involved in, IBA; IEA; ISO
- Adra1b (adrenergic receptor, alpha 1b): involved in, IBA; ISO
- Ano1 (anoctamin 1, calcium activated chloride channel): involved in, IDA (causally upstream of intracellularly calcium-gated chloride channel activity; occurs in sensory neuron of dorsal root ganglion) PMID:22634729
- Casr (calcium-sensing receptor): acts upstream of or within, ISO | involved in, ISS; ISO; IEA
- Cckbr (cholecystokinin B receptor): involved in, IBA; IEA
- Cx3cr1 (C-X3-C motif chemokine receptor 1): involved in, IMP PMID:10187784
- Edn1 (endothelin 1): acts upstream of or within, IDA PMID:2542249
- Esr1 (estrogen receptor 1 (alpha)): involved in, ISS; ISO
- F2r (coagulation factor II thrombin receptor): involved in, ISS; IBA; ISO; IEA
- Ffar1 (free fatty acid receptor 1): involved in, IDA PMID:31664108
- Ffar2 (free fatty acid receptor 2): involved in, IDA (occurs in type B pancreatic cell; positively regulates insulin secretion) PMID:26075576
- Ffar4 (free fatty acid receptor 4): involved in, IMP PMID:27852822; ISO
- Fpr1 (formyl peptide receptor 1): acts upstream of or within, IDA PMID:22859307; ISO | involved in, IBA
- Fpr2 (formyl peptide receptor 2): acts upstream of or within, IDA PMID:22859307 | involved in, IBA
- Fshr (follicle stimulating hormone receptor): acts upstream of or within, IDA PMID:10330114
- Gna11 (guanine nucleotide binding protein, alpha 11): involved in, IGI with Gnaq PMID:20440069; IMP (occurs in type B pancreatic cell; positively regulates insulin secretion) PMID:26075576; IEA; ISO
- Gna15 (guanine nucleotide binding protein, alpha 15): acts upstream of or within, IMP PMID:10629036 | involved in, ISO
- Gnaq (guanine nucleotide binding protein, alpha q polypeptide): acts upstream of or within, ISO | involved in, IGI with Gna11 PMID:20440069; IDA PMID:20966218; IMP (occurs in type B pancreatic cell; positively regulates insulin secretion) PMID:26075576; IDA PMID:37991948; 1 more
- Gnb1 (guanine nucleotide binding protein (G protein), beta 1): acts upstream of or within, IDA PMID:10570481
- Gng13 (guanine nucleotide binding protein (G protein), gamma 13): acts upstream of or within, IDA PMID:10570481 | involved in, IEA
- Gpr139 (G protein-coupled receptor 139): acts upstream of or within, IDA PMID:16378626 | involved in, IBA; IEA
- Gpr142 (G protein-coupled receptor 142): involved in, IDA PMID:27104960; IEA; ISO
- Gpr157 (G protein-coupled receptor 157): involved in, IMP PMID:27142930
- Gpr68 (G protein-coupled receptor 68): acts upstream of or within, ISO | involved in, ISS; IEA; ISO
- Gpr83 (G protein-coupled receptor 83): involved in, IDA PMID:27117253
- Grid1 (glutamate receptor, ionotropic, delta 1): acts upstream of or within, ISO | involved in, IEA; ISO
- Grm1 (glutamate receptor, metabotropic 1): acts upstream of or within, ISO | involved in, IDA (part of synaptic signaling via neuropeptide) PMID:27276689; IEA; ISO
- Grpr (gastrin releasing peptide receptor): involved in, IMP PMID:26658875
- Hcrtr2 (hypocretin (orexin) receptor 2): acts upstream of or within, IDA PMID:15256537
- Htr2c (5-hydroxytryptamine (serotonin) receptor 2C): involved in, IMP PMID:21835345
- Itpr1 (inositol 1,4,5-trisphosphate receptor 1): involved in, IMP (occurs in type B pancreatic cell; positively regulates insulin secretion) PMID:26075576; IMP PMID:31664108; IBA; ISO
- Lhcgr (luteinizing hormone/choriogonadotropin receptor): involved in, IDA PMID:10493819; IBA; ISO; IEA
- Mc1r (melanocortin 1 receptor): involved in, IDA PMID:18292087
- Mrgprx1 (MAS-related GPR, member X1): involved in, ISS
- Nmur1 (neuromedin U receptor 1): involved in, IDA PMID:15585845; IDA (occurs in type B pancreatic cell) PMID:33857254; IBA; ISO
- Nmur2 (neuromedin U receptor 2): involved in, IBA; IEA; ISO
- Ntsr2 (neurotensin receptor 2): acts upstream of or within, IDA PMID:8795617
- Opn4 (opsin 4 (melanopsin)): involved in, IMP PMID:22051675; IMP PMID:30017393
- Oprd1 (opioid receptor, delta 1): involved in, ISS; ISO; IEA
- Oprk1 (opioid receptor, kappa 1): involved in, ISS; ISO; IEA
- Oprm1 (opioid receptor, mu 1): involved in, ISS; ISO
- Orai1 (ORAI calcium release-activated calcium modulator 1): involved in, IMP PMID:31664108
- Oxgr1 (oxoglutarate (alpha-ketoglutarate) receptor 1): acts upstream of or within, ISO | involved in, ISS; IEA; ISO
- Oxtr (oxytocin receptor): involved in, ISS; ISO; IEA
- P2ry1 (purinergic receptor P2Y, G-protein coupled 1): involved in, IEA; ISS; IBA; ISO
- Pik3cg (phosphatidylinositol-4,5-bisphosphate 3-kinase catalytic subunit gamma): involved in, EXP PMID:22728827
- Plcb1 (phospholipase C, beta 1): involved in, IMP (occurs in type B pancreatic cell; positively regulates insulin secretion) PMID:26075576; IMP PMID:31268747; IEA
- Plcb2 (phospholipase C, beta 2): involved in, IMP PMID:22728827; ISO; IEA
- Plcb3 (phospholipase C, beta 3): involved in, IDA PMID:20966218; IMP PMID:22728827; ISS; IEA; 1 more
- Plch2 (phospholipase C, eta 2): involved in, ISS; ISO
- Plek (pleckstrin): involved in, IMP PMID:19190246
- Prkcg (protein kinase C, gamma): involved in, IDA PMID:23115168; IEA; ISO
- Ptger3 (prostaglandin E receptor 3 (subtype EP3)): acts upstream of or within, IDA PMID:7945376 | involved in, IBA
- Pth1r (parathyroid hormone 1 receptor): acts upstream of or within, IMP (occurs in renal tubule) PMID:12194850 | involved in, ISO; IEA
- Rasgrp4 (RAS guanyl releasing protein 4): involved in, IMP PMID:22728827
- Rxfp3 (relaxin family peptide receptor 3): acts upstream of or within, IDA PMID:16378626
- Stim1 (stromal interaction molecule 1): involved in, IMP PMID:30131394; IMP PMID:31664108
- Taar1 (trace amine-associated receptor 1): acts upstream of or within, ISO | involved in, IDA PMID:37935376; IDA PMID:37963465; IEA; ISO
- Tgm2 (transglutaminase 2, C polypeptide): acts upstream of or within, ISA PMID:7911253 | involved in, ISS; IBA; IEA; ISO
- Trhr2 (thyrotropin releasing hormone receptor 2): acts upstream of or within, IDA PMID:11181534
- Trpc1 (transient receptor potential cation channel, subfamily C, member 1): involved in, ISO PMID:26494622
- Vmn2r81 (vomeronasal 2, receptor 81): acts upstream of or within, IDA PMID:24719092

Genes annotated directly: involved in, ISO; IEA (7):
- Adora2a (adenosine A2a receptor)
- Agtr1a (angiotensin II receptor, type 1a)
- Ednrb (endothelin receptor type B)
- Ghsr (growth hormone secretagogue receptor)
- Hcrt (hypocretin)
- Plcd1 (phospholipase C, delta 1)
- S1pr1 (sphingosine-1-phosphate receptor 1)

Genes annotated directly: involved in, IEA; ISO (15):
Avpr1b, Ccr3, Cxcr2, Dgkq, Gna14, Gpr143, Gpr4, Hcrtr1, Kiss1r, Lpar1, Mchr1, Oprl1, Ptafr, Sele, Wnt5a

Genes annotated directly: involved in, IEA (11):
Dgkb, Dgka, P2ry2, Dgke, Dgki, Dgkk, Dgkz, Galr2, Dgkh, Dgkg, Dgkd

Genes annotated directly: involved in, ISS; IEA; ISO (6):
Mrgprd Adgrg1 Nps Gpr55 Plce1 Vegfa

Genes annotated directly: involved in, ISO (18):
Adgrg2, Agtr1b, Calca, Cck, Crhr1, Crhr2, Drd2, Edn2, Ednra, Il2, Kiss1, Mrgprb1, Mrgprb2, Myh9, Nmu, Npr3, Npsr1, P2ry12

Genes annotated directly: involved in, IBA (17):
Adra1d, C3ar1, C5ar1, C5ar2, Cmklr1, Fpr-rs3, Fpr-rs4, Fpr-rs6, Fpr-rs7, Fpr3, Gpr33, Itpr2, Itpr3, Prkd1, Prkd2, Prkd3, Trhr

Further genes annotated to more specific terms (21):
- Actn2 (actinin alpha 2)
- Adra2a (adrenergic receptor, alpha 2a)
- Anxa7 (annexin A7)
- Chrm3 (cholinergic receptor, muscarinic 3, cardiac)
- Drd1 (dopamine receptor D1)
- Drd4 (dopamine receptor D4)
- Grm5 (glutamate receptor, metabotropic 5)
- Hrh1 (histamine receptor H1)
- Htr1b (5-hydroxytryptamine (serotonin) receptor 1B)
- Htr2a (5-hydroxytryptamine (serotonin) receptor 2A)
- Htr2b (5-hydroxytryptamine (serotonin) receptor 2B)
- Mas1 (MAS1 proto-oncogene, G protein-coupled receptor)
- Nherf1 (NHERF family PDZ scaffold protein 1)
- Plcb4 (phospholipase C, beta 4)
- Prkcb (protein kinase C, beta)
- Ptger1 (prostaglandin E receptor 1 (subtype EP1))
- Tac1 (tachykinin 1)
- Tac2 (tachykinin 2)
- Tacr1 (tachykinin receptor 1)
- Tacr2 (tachykinin receptor 2)
- Tacr3 (tachykinin receptor 3)
